# dexfosfoserine

Organism: Homo sapiens
Source: DrugCentral

Targets (4):
- GRM6 (glutamate metabotropic receptor 6): agonist; pEC50 6.4; gpcr
- GRM4 (glutamate metabotropic receptor 4): pEC50 6; gpcr
- GRM8 (glutamate metabotropic receptor 8): agonist; pIC50 7.2; gpcr
- GRM7 (glutamate metabotropic receptor 7): agonist; pEC50 4.5; gpcr
